Drug Toxicity
Homo sapiens, miEAA, miRWalk Diseases mature

microRNAs (21):
hsa-miR-298, hsa-miR-378a-5p, hsa-miR-206, hsa-miR-28-5p, hsa-miR-27a-5p, hsa-miR-200a-5p, hsa-miR-221-5p, hsa-miR-21-5p, hsa-miR-27b-5p, hsa-miR-222-5p, hsa-miR-17-5p, hsa-miR-124-5p, hsa-miR-370-5p, hsa-miR-148a-5p, hsa-miR-34a-3p, hsa-miR-17-3p, hsa-miR-18a-5p, hsa-miR-631, hsa-miR-24-1-5p, hsa-miR-1260a, hsa-miR-22-5p
